Compounds and their targets, Probes & Drugs
Organism: Homo sapiens

ML076 Analog: AMPC (biochemical pActivity 5.3)
WAY-634605: AMPC (biochemical pActivity 5.3)
WAY-647524: AMPC (biochemical pActivity 5.3)
WAY-329099: AMPC (biochemical pActivity 5.3)
WAY-332850: AMPC (biochemical pActivity 5.3)
WAY-222010: AMPC (biochemical pActivity 5.3)
WAY-329593: AMPC (biochemical pActivity 5.3)
PD228308: AMPC (biochemical pActivity 5.3)
PD228547: AMPC (biochemical pActivity 5.3)
PD228576: AMPC (biochemical pActivity 5.3)
PD230695: AMPC (biochemical pActivity 5.3)
PD231132: AMPC (biochemical pActivity 5.3)
WAY-217905: AMPC (biochemical pActivity 5.3); HSD17B10 (biochemical pActivity 4.8); WRN (biochemical pActivity 8.49)
PD226620: AMPC (biochemical pActivity 5.3); LMNA (biochemical pActivity 5.9); THRB (biochemical pActivity 7.9)
PD232538: AMPC (biochemical pActivity 5.3); NPSR1 (biochemical pActivity 5.0)
PD232728: AMPC (biochemical pActivity 5.3); POLB (biochemical pActivity 4.1)
PD228269: AMPC (biochemical pActivity 5.3); SKA (biochemical pActivity 5.13)
OXYPURINOL: AMPC (biochemical pActivity 5.3); XDH (inhibitor; biochemical pActivity 6.73; drug target)
ML161 Analog: AMPC (biochemical pActivity 5.35)
WAY-625535: AMPC (biochemical pActivity 5.35)
WAY-330567: AMPC (biochemical pActivity 5.35)
Dicycloplatin: AMPC (biochemical pActivity 5.35)
PD226771: AMPC (biochemical pActivity 5.35)
PD233673: AMPC (biochemical pActivity 5.35)
(R)-4-Benzyl-2-oxazolidinone: AMPC (biochemical pActivity 5.35)
perindopril: AMPC (biochemical pActivity 5.35); ACE (inhibitor; biochemical pActivity 8.63; drug target); SFRP4 (inhibitor)
PD229664: AMPC (biochemical pActivity 5.35); HPGD (biochemical pActivity 4.6); SMN1 (biochemical pActivity 8.05)
WAY-114004: AMPC (biochemical pActivity 5.35); SMN1 (biochemical pActivity 7.35)
PD229962: AMPC (biochemical pActivity 5.35); THRB (biochemical pActivity 4.25)
vidarabine: AMPC (biochemical pActivity 5.4)
WAY-320065: AMPC (biochemical pActivity 5.4)
WAY-314448: AMPC (biochemical pActivity 5.4)
WAY-299142: AMPC (biochemical pActivity 5.4)
WAY-301273: AMPC (biochemical pActivity 5.4)
AZTREONAM: AMPC (biochemical pActivity 5.4)
PD233992: AMPC (biochemical pActivity 5.4)
PD232104: AMPC (biochemical pActivity 5.4); POLB (biochemical pActivity 6.8); MAPT (biochemical pActivity 5.45)
D-Arabino-2-deoxyhexose: AMPC (biochemical pActivity 5.4); SLC2A1
WAY-304617: AMPC (biochemical pActivity 5.4); TSHR (biochemical pActivity 5.3)
WAY-656627: AMPC (biochemical pActivity 5.45)
